Organism: Homo sapiens
Source: ChEA3, Enrichr query co-occurrence library
Content: the 300 genes that most often appear with the factor in gene lists submitted for enrichment analysis

Co-occurring genes (298):
ZIC2, OTX2, SOX2, SOX3, ZIC1, MYCN, ZIC5, GPC4, SLC7A3, CRABP1, SALL4, ELAVL2, EGR1, GJA1, GPC3, LIN28A, SHISA2, LEF1, CXCR4, GBX2, CYP26A1, EOMES, SOX11, KDR, KIT,
RPRM, CXXC1, SALL1, SALL3, SFRP2, PAX6, BMP7, DNMT3B, FOXD3, MEIS1, BHLHE40, INSM1, ALPL, CCND1, GLI2, GPM6B, LPAR1, CNTNAP2, ZFP42, ETV5, PRDM14, POU5F1, PTPRZ1, IRX2, IGFBP2,
AURKB, NCOA3, MEIS2, MSX1, NELL2, ETV4, KIF1A, APOE, BCL11A, ZIC4, EBF1, TUBB2B, NPTX2, ID3, PMEL, TFAP2C, DLK1, NR2F2, FOS, FZD7, GABRB3, PTP4A3, NANOG, HEY2, SEMA6A,
LHFPL3, EBF3, SFRP1, PCDH8, CAMKV, STMN2, LRIG1, ID1, VCAN, CCN2, EBF2, DLEC1, EPHA4, CBLN1, HOOK2, RGMA, KLF4, TNC, TMEM47, FGF13, LRCH4, FZR1, SOX9, CHEK2, CELSR1,
JARID2, LIN28B, LHX1, GATA3, ATP1A2, AP1S2, CYP1B1, PDGFRA, ADGRV1, SULF1, ENC1, NEFL, CHD6, FRZB, UNC5D, DCLK1, CRIPTO, PIPOX, SP8, HOOK1, CACNA1A, EDNRB, CDKN1A, PRDM1, LEFTY2,
NR5A2, PROM1, TCF7L1, PPP2R2B, FZD9, DUSP6, TFPI, FOXC1, SERPINE2, SHISA3, CXCL12, PMAIP1, ALDH1A2, DPPA4, EPCAM, VAT1L, L1TD1, RASL11B, IGFBPL1, TGIF1, PDZD4, BMP4, GLDC, ZSCAN10, LAMA1,
FGFR2, NNAT, SH3GL2, IFITM1, KIF5C, LHX2, PODXL, ZFHX3, TCF7L2, MAFB, TRIM71, SEMA5B, SERPINB8, MN1, DPYSL2, IGFBP3, HEY1, PITX2, NR0B1, TET1, TFAP2A, TBX3, PTN, CHST7, VIM,
BEND4, WNT5A, MYC, RORA, RUNX1T1, TENM4, LPL, GFPT2, SOX17, TOX3, PLP1, COL1A1, ISL1, ONECUT2, SLC2A3, CECR2, OTX1, SPARC, MYB, NODAL, FOXJ1, ETV1, TESC, GAD1, CCN1,
ID4, COL2A1, GAP43, MEF2C, TGFBI, MME, CGNL1, EPAS1, COL4A2, DPYSL3, IGF2BP1, BMP2, PXDN, CRMP1, ADM, PCDH10, SLIT2, PCDH7, FZD2, INA, CA2, CSRP2, LGALS12, NTN1, TWIST1,
USP44, GLI3, CNMD, ENPP2, NPY, ID2, PTCH1, SALL2, PKDCC, BNC2, CDH11, SPRY4, FOXB1, EGR2, CLDN6, MPPED2, NFIB, AKR1B1, MEST, DDIT4, JAG1, GNG4, SPRY2, SP5, TXNIP,
HSPB1, ADGRG2, SIX1, SLC6A2, ESRRG, SYT13, THBS1, RHOU, FST, COL18A1, DLL1, RORB, POU3F2, CCL2, OLFM1, SLITRK2, CKB, ANXA1, CADPS2, TTYH1, LINGO1, CADPS, ACTA2, PLPPR3, WFDC2,
IGSF21, BCL11B, VASH2, PHC1, HTR2C, DACH1, NRK, UBA2, SNAI2, CUX2, IRX3, CHRDL1, BAMBI, TFAP2B, EN1, SULF2, PAPPA, SOCS2, NRXN1, CDH19, ANK1, MAF, IRX1

Transcription factor: ZIC3 (Zic family zinc finger 3)
